ZBTB37 (zinc finger and BTB domain containing 37)
Homo sapiens, ChEA3 tissue library, breast

Content: genes co-expressed with the factor in samples of this tissue

Co-expressed genes (300):
MDM4, ALMS1, BIRC6, PHC3, MGA, BRWD1, VPS13B, THADA, NOTCH2NLA, RP11-1023L17.1, UBN2, ATAD2B, SMG1, ASH1L, PSMD10P1, ZBED6, TAS2R13, CEP350, SPICE1, SMG1P3, HERC1, CCSER1, ZNF518A, PATJ, RANBP17,
SMG1P1, RP11-124L9.2, AC092881.1, DGKH, MCM9, INO80D, N4BP2L2, ZNF460, DMXL2, ZNF91, TAS2R64P, USP34, SHPRH, ZNF33A, RBM12B, ZNF451, ELK4, CHD6, RP11-553D4.2, B3GALT2, ZNF736, ZNF280D, ADGRV1, REV3L, HAPSTR1,
ARID2, LRIG2, RP11-767L7.1, PFN1P2, TOR1AIP2, USF3, USP37, BMS1P1, ZNF124, MBD5, RO60, SYNE2, LRBA, MON2, ZC3H11A, RALGAPA1, MED13, PUS7L, CEP192, DMXL1, GDAP2, TIGD1, ARSG, ERCC6L2, ZNF33B,
ZNF708, VPS13D, TRPM7, DNAH14, BMP2KL, MGAT4A, TOGARAM1, INTS6, ZNF564, SETX, HELZ, ZNF587B, ZNF160, ZMYM2, NHLRC2, AP000769.1, ZDHHC21, GPATCH2L, RIF1, ZNF562, FRYL, DICER1, MYO9A, XIAP, ZNF254,
ACVR2B, GABPB2, TAS2R19, ZNF621, RP11-98J23.1, DDX6, XRN1, RP11-767L7.2, PTPN4, CLASP2, TAF1, ZNF250, NR2C2, SMG1P4, RP11-1264N5.1, RP11-556O9.4, RICTOR, BNIP3P40, VPS13A, BMS1P2, PLCG2, PRR14L, ZFYVE16, RNF115, ZNF623,
TAOK1, SCAI, TET2, POLR1HASP, ZNF514, SLC35A3, ZKSCAN1, RP5-1049G16.4, ZNF407, BAGE2, TAS2R50, ATG2B, BLTP1, ATXN7, WDFY3, PARGP1, RP11-3K24.3, FNIP1, LRRTM2, SLC2A3P4, VMP1, KANSL1L, NOPCHAP1, ZNF141, SCAF11,
RP11-124L9.1, SENP6, DDX3P1, GK5, ZNF765, RNF169, NPHP3, FRK, ZNF480, ZNF117, ZNF808, GAN, SMAD2, BLOC1S6, CCDC125, INPP4B, AGO3, MORC4, ZNF780B, RGPD5, ZNF292, RP11-453N18.1, ZNF43, CPLANE1, MAP3K2,
ATR, SYTL2, ERBB4, ZFP30, RPAP2, DIP2C-AS1, ATXN1, OCLN, SPG11, AFG2A, HACE1, SP3, ZNF252P, MAPKAPK5, DPY19L3, RP11-506H20.2, ZNF891, ZBTB41, B4GALNT2, ATOSA, VPS13C, ZNF148, GAPVD1, ZFP14, RP11-274B21.1,
UHRF2P1, REL, RP11-33B1.1, TIMM9P2, RLIM, CH17-64J14.4, DZIP3, NBPF10, ARHGAP12, SFT2D2, DTWD1, TYW5, RP11-39E3.5, ARID1B, NSD1, MPV17L, ZNF37BP, CDC42EP3P1, ZNF652, ATF7IP2, PEX1, ASB3, FTO, ADAM32, CFLAR,
WDPCP, ZNF217, RNF213, MDN1, DCAF16, GEN1, SLF2, TMEM161B, LDLRAD4, ELF2, DDX17, PARD6B, MIPOL1, STX17, ABI2, WASH5P, BMPR1A, MARCHF1, ZNF510, USP15, KIAA0825, ZNF84, EPB41L5, RP11-180P8.4, ACTR3C,
LCLAT1, NBEA, FAM106DP, TTC6, HELB, KIF27, FAM241A, RP11-115P21.1, CTD-2245F17.3, DDHD1, TBC1D5, BAZ2B, ATM, SNX29, SCAF8, SPOPL, TAS2R30, ERVW-1, RP11-351O1.4, AC026348.1, POU5F2, NBPF19, OR8D1, AC097721.1, TBC1D32,
ZNF525, EXOSC6, RAB11FIP1P1, ANGEL2, NF1, PHF3, USP6NL, NEBL, PDS5B, ZNF619, CCNT2, SNX27, INTU, MPHOSPH9, LPP, ZNF417, BRCA2, HLA-DQA1, RREB1, ZFP62, ZNF107, SPDYE16, ATXN3, ZNF484, POU2F1
